Organism: Caenorhabditis elegans
Source: WormEnrichr library Coexpression Predicted GO Biological Process 2018
Set type: genes predicted for the term from their co-expression with genes already linked to it

Genes (200):
aap-1, acly-2, ama-1, ani-1, ani-2, apc-1, apc-17, arid-1, aspm-1, athp-2, atl-1, atm-1, C01F1.6, catp-6, cec-10, ced-3, cgh-1, chl-1, cin-4, cku-70, clk-2, cmtr-1, coh-4, cpb-3, cpg-1,
crml-1, cua-1, cye-1, cyp-31A3, dagl-2, depd-5, dhc-1, dna-2, dog-1, drp-1, ect-2, eel-1, efa-6, egg-4, egl-45, ego-1, elli-1, elpc-1, eri-1, F25G6.9, F26F2.7, F52C6.3, fcd-2, fcho-1, gex-3,
gla-3, gld-1, gld-4, glh-2, glo-2, glp-1, gly-14, gon-4, gpa-16, hcp-1, hecd-1, him-1, him-17, him-6, hira-1, hrde-1, hsr-9, htp-3, icp-1, ima-2, imb-3, ints-1, ints-2, isw-1, K12D12.5,
kca-1, kin-18, kin-4, klp-18, klp-19, let-363, let-711, let-765, lex-1, lin-13, lin-36, lin-5, luc-7L3, M04F3.5, mdt-17, mel-28, met-2, mex-1, mlst-8, mre-11, mrp-4, mrp-7, msh-2, msh-5, msh-6,
mtm-6, mut-14, mut-7, nfx-1, nmy-2, nos-1, npp-10, npp-14, npp-15, npp-21, npp-3, npp-6, npp-7, npp-8, npp-9, ntl-2.2, ocrl-1, orc-1, par-3, par-4, parg-1, pgap-1, phka-1, pms-2, pold-1,
pole-1, polq-1, prg-1, prp-8, psme-4, puf-3, puf-5, puf-8, R05D3.12, rad-50, rcor-1, rde-1, rga-3, rict-1, rme-2, rnp-8, rod-1, rpn-2, rrf-3, rtel-1, sart-3, scc-1, scc-2, scc-3, sel-5,
sep-1, set-9, sin-3, sinh-1, smc-4, smg-3, smgl-1, smgl-2, snf-6, spd-5, spr-5, sqv-5, sqv-6, srgp-1, such-1, T05H10.1, T16G12.6, taf-6.2, tat-3, tbc-2, tbc-9, tbcd-1, tbck-1, tim-1, top-3B,
tpp-2, tra-2, trr-1, uba-1, uba-2, ubr-1, ubr-5, ufd-3, unc-71, usp28, vha-7, vps-11, vps-16, vps-18, wago-4, wee-1.3, wrn-1, xpc-1, xpd-1, xpf-1, Y57A10A.31, ZK524.4, znfx-1, zwl-1, zyg-9

Gene set: response to light stimulus (GO:0009416)
